Organism: Rattus norvegicus
Source: Gene Ontology annotations
Aspect: biological process
Evidence codes: IDA direct assay; IEP expression pattern

Genes annotated directly (9):
- Gria2 (glutamate ionotropic receptor AMPA type subunit 2): involved in, IDA PMID:10856222; IDA PMID:11466413
- Prkcd (protein kinase C, delta): involved in, IEP PMID:11478406
- Il1b (interleukin 1 beta): involved in, IEP PMID:17071120
- Anxa7 (annexin A7): involved in, IDA PMID:12526883
- Oxtr (oxytocin receptor): involved in, IEP PMID:11264328
- Pick1 (protein interacting with PRKCA 1): involved in, IDA PMID:11466413
- Cacna1b (calcium voltage-gated channel subunit alpha1 B): involved in, IDA PMID:16704976
- Grip1 (glutamate receptor interacting protein 1): involved in, IDA PMID:11466413
- Prkca (protein kinase C, alpha): involved in, IDA PMID:15272003; IEP PMID:17845534

Further genes annotated to more specific terms (20):
Adam15, Btg2, Cdk4, Cyba, Fbp1, Fga, Fos, Grk2, Hif1a, Inhbb, Itga6, Ldha, Map4k1, Myc, Pck1, Pld2, Prkd1, Rplp0, Shc1, Sphk2

GO term: response to phorbol 13-acetate 12-myristate
Any process that results in a change in state or activity of a cell or an organism (in terms of movement, secretion, enzyme production, gene expression, etc.) as a result of a phorbol 13-acetate 12-myristate stimulus.
Identifier: GO:1904627
Synonyms: response to phorbol 12-tetradecanoate 13-acetate; response to PMA; response to tetradecanoylphorbol acetate; response to TPA
Parent terms: is a response to lipid; is a response to alcohol; is a response to ketone
Child terms with annotated genes: cellular response to phorbol 13-acetate 12-myristate (21)
